inositol-1,2,4,5-tetrakisphosphate 5-phosphatase activity
Candida parapsilosis CDC317, Gene Ontology annotations

Catalysis of the reaction: 1D-myo-inositol 1,2,4,5-tetrakisphosphate + H2O = 1D-myo-inositol 1,2,4-trisphosphate + phosphate.

Identifier: GO:1990649
Parent terms: is a inositol tetrakisphosphate phosphatase activity
Aspect: molecular function
Evidence codes: IEA electronic annotation

Genes annotated directly (1):
- CPAR2_703270 (phosphatidylinositol-3-/phosphoinositide 5-phosphatase): enables, IEA
